Organism: Homo sapiens
Source: miEAA, GO Annotations indirect mature

microRNAs (166):
hsa-miR-101-3p, hsa-miR-1205, hsa-miR-1206, hsa-miR-122-5p, hsa-miR-1227-3p, hsa-miR-1228-3p, hsa-miR-1238-5p, hsa-miR-124-3p, hsa-miR-124-5p, hsa-miR-1251-3p, hsa-miR-125b-5p, hsa-miR-1260b, hsa-miR-1295b-3p, hsa-miR-144-3p, hsa-miR-155-5p, hsa-miR-1587, hsa-miR-16-5p, hsa-miR-181a-5p, hsa-miR-181b-5p, hsa-miR-181c-5p, hsa-miR-181d-5p, hsa-miR-185-3p, hsa-miR-188-5p, hsa-miR-191-5p, hsa-miR-192-5p,
hsa-miR-193b-3p, hsa-miR-1976, hsa-miR-205-5p, hsa-miR-218-5p, hsa-miR-24-3p, hsa-miR-2467-3p, hsa-miR-26a-5p, hsa-miR-26b-5p, hsa-miR-27a-3p, hsa-miR-27b-3p, hsa-miR-29b-2-5p, hsa-miR-30c-2-3p, hsa-miR-3117-3p, hsa-miR-3120-3p, hsa-miR-3124-3p, hsa-miR-3148, hsa-miR-3150b-3p, hsa-miR-3158-5p, hsa-miR-3176, hsa-miR-3186-5p, hsa-miR-3190-5p, hsa-miR-3194-5p, hsa-miR-32-5p, hsa-miR-328-3p, hsa-miR-3620-5p,
hsa-miR-3659, hsa-miR-3665, hsa-miR-3668, hsa-miR-3677-5p, hsa-miR-3678-3p, hsa-miR-3680-3p, hsa-miR-3688-3p, hsa-miR-375-3p, hsa-miR-378a-3p, hsa-miR-3916, hsa-miR-3919, hsa-miR-3922-3p, hsa-miR-3926, hsa-miR-3978, hsa-miR-410-3p, hsa-miR-421, hsa-miR-423-3p, hsa-miR-423-5p, hsa-miR-4252, hsa-miR-4255, hsa-miR-4279, hsa-miR-4283, hsa-miR-4435, hsa-miR-4446-5p, hsa-miR-4476,
hsa-miR-4489, hsa-miR-4492, hsa-miR-4498, hsa-miR-452-3p, hsa-miR-4537, hsa-miR-455-3p, hsa-miR-4656, hsa-miR-4658, hsa-miR-4666b, hsa-miR-4675, hsa-miR-4689, hsa-miR-4694-3p, hsa-miR-4701-5p, hsa-miR-4715-3p, hsa-miR-4717-3p, hsa-miR-4722-3p, hsa-miR-4731-5p, hsa-miR-4735-5p, hsa-miR-4741, hsa-miR-4755-5p, hsa-miR-4756-3p, hsa-miR-4758-5p, hsa-miR-4775, hsa-miR-4784, hsa-miR-4786-3p,
hsa-miR-4786-5p, hsa-miR-4794, hsa-miR-4802-3p, hsa-miR-499a-3p, hsa-miR-5001-5p, hsa-miR-5006-3p, hsa-miR-5007-3p, hsa-miR-5011-3p, hsa-miR-5089-5p, hsa-miR-513a-5p, hsa-miR-541-3p, hsa-miR-545-5p, hsa-miR-548c-3p, hsa-miR-548s, hsa-miR-551b-5p, hsa-miR-5589-3p, hsa-miR-5589-5p, hsa-miR-5680, hsa-miR-5683, hsa-miR-5693, hsa-miR-574-5p, hsa-miR-576-3p, hsa-miR-582-5p, hsa-miR-590-3p, hsa-miR-598-3p,
hsa-miR-6079, hsa-miR-615-3p, hsa-miR-619-5p, hsa-miR-6499-3p, hsa-miR-6506-5p, hsa-miR-651-3p, hsa-miR-651-5p, hsa-miR-6516-5p, hsa-miR-652-3p, hsa-miR-654-5p, hsa-miR-657, hsa-miR-664a-5p, hsa-miR-668-5p, hsa-miR-671-5p, hsa-miR-6720-3p, hsa-miR-6727-3p, hsa-miR-6728-3p, hsa-miR-6739-3p, hsa-miR-6747-3p, hsa-miR-6756-5p, hsa-miR-6766-5p, hsa-miR-6771-3p, hsa-miR-6790-3p, hsa-miR-6790-5p, hsa-miR-6804-5p,
hsa-miR-6807-5p, hsa-miR-6828-5p, hsa-miR-6829-5p, hsa-miR-6849-3p, hsa-miR-6853-3p, hsa-miR-6858-5p, hsa-miR-6866-3p, hsa-miR-6876-5p, hsa-miR-7-5p, hsa-miR-762, hsa-miR-7849-3p, hsa-miR-7852-3p, hsa-miR-8081, hsa-miR-9-5p, hsa-miR-92a-3p, hsa-miR-92b-3p

microRNA set: L-lysine transmembrane transporter activity (GO:0015189)
